Organism: Homo sapiens
Source: Probes & Drugs

Targets (4):
- MCL1 (MCL1 apoptosis regulator, BCL2 family member): inhibitor; biochemical pActivity 6.58
- SIRT5 (sirtuin 5): biochemical pActivity 5.2
- BCL2L1 (BCL2 like 1): biochemical pActivity 5.96
- BCL2 (BCL2 apoptosis regulator): inhibitor; biochemical pActivity 6.54; cellular pActivity 6.7

Compound: TW-37
